Organism: Homo sapiens
Source: Human Phenotype Ontology gene annotations

Genes with this phenotype in their diseases (1):
- NAGA (alpha-N-acetylgalactosaminidase): alpha-N-acetylgalactosaminidase deficiency type 2 (OMIM:609242)

Phenotype: Abnormal posterior periventricular white matter morphology
An anomaly of the white matter of the brain localized in the region posterior to the cerebral ventricles.
Identifier: HP:0006812
Synonyms: White matter abnormalities in the posterior periventricular region
Parent terms: is a Abnormal cerebral white matter morphology
